M19 non-peptidase homologs (M19-NPH)
Drosophila melanogaster, FlyBase gene groups

Identifier: FBgg0001498
Parent terms: subgroup of Metallo-type non-peptidase homologs (M-NPH); subgroup of Peptidase family m19 (M19)

Members (1):
- CG5282 (uncharacterized protein)
